neuroblast delamination
Sus scrofa, Gene Ontology annotations

The negative regulation of cell adhesion process in which a neuroblast splits off of a neurectodermal sheet.

Identifier: GO:0060234
Parent terms: is a delamination
Aspect: biological process
Evidence codes: IBA biological aspect of ancestor; IEA electronic annotation

Genes annotated directly (1):
- AKNA (AT-hook transcription factor): involved in, IBA; IEA
